Transcription factor: ZNF684 (zinc finger protein 684)
Species: Homo sapiens
Database: ChEA3 tissue library, skin
Content: genes co-expressed with the factor in samples of this tissue

Co-expressed genes (300):
ATP1A4, BCL2L15, RP11-270M14.1, ZNF843, ZNF835, ADAM29, TMPRSS11BNL, HAMP, CTRC, SMIM31, CYP3A43, OLA1P2, CATSPERG, RSPH10B2, RHBG, CABP4, GFI1B, SLC28A2, TERB1, VSIG1, TMEM236, AP006285.1, AP006285.2, AL354828.2, AC016712.1,
ANKRD62, TMEM266, CTD-2521M24.4, CHRNB4, KCNG4, FRRS1L, MRPS17P1, SCIMP, BEND2, ACTG1P9, PRR19, MORN3, PRR27, HSCB, PSPN, TMEM213, POLN, SPIB, MTCO1P25, RPS6P20, RP11-515E23.1, PDILT, LRRC36, SLC26A8, STMND1,
OR51E2, RP11-809N15.3, YWHAQP5, ABHD1, CRX, AC110926.4, STRC, ACSL6, TLR10, CYP1A2, CTD-2547L16.3, RP11-390M11.1, BCL2L14, FCRL2, TCF23, CD22, NYAP2, RP4-701O16.5, FLJ42102, NPFFR1, RP11-586D19.1, WFDC8, LRRD1, CEACAM22P, TMEM145,
NOTO, RP5-961K14.2, AL365202.1, CTB-134H23.3, ZNF713, SRARP, SEC14L4, NLRP12, IZUMO2, MDS2, PDE4C, PTGES3L, PDZD7, RP11-566K19.12, FAM221B, IZUMO1, GP2, ZNF620, LILRA2, RP13-198D9.4, SVOP, AC009967.3, C5AR2, ZNF716, RP11-229P13.2,
DGKB, VENTXP4, BNIP3P28, SWSAP1, IL40, SLC52A1, MEFV, CLNK, ONECUT3, RP11-1016B18.1, ZIM3, VPS29, TLCD3B, PNLIPRP1, RP11-23E10.4, LGSN, DNAJC5B, RP11-339B9.1, TMEM191C, RP11-124D2.7, FFAR4, ADGRD2, SLC12A3, GRM6, AC105339.1,
RP11-624J6.2, HMGB1P8, KCNA7, CFAP74, INGX, AKR1D1, CELA2A, AARD, CCDC198, WNT9B, NAP1L6P, RP11-346I3.2, NOS2P3, HCAR1, SLC36A2, AC019109.1, AC005176.2, SLC25A34, MAST1, UNGP1, RP11-617J18.1, RP1-217P22.2, MTND4P30, PCDHB11, KCTD19,
ELOCP33, AC005281.1, CALM2, OTUD6A, CMB9-22P13.1, TTC16, PDE6B, IYD, MYT1L, SEPTIN14, CTC-281F24.3, RP11-58E21.1, AGBL4, SNX29P2, ABCC6, RP11-77H9.1, ADRA1A, SAG, NCMAP, SYT5, ZIK1P1, AC074019.2, RHEX, DEPDC4, CATIP,
RP11-2I17.1, ZBTB8B, TMEM105, ZNF969P, USHBP1, SLC13A5, PDCD6IPP2, RP11-347C12.3, AGXT, RP11-307A17.2, AC073065.3, ACBD7, MISO1, RP11-294O2.1, ERN2, ZNF396, ZNF674, RP11-551L14.4, FAM9C, DIRAS2, ZNF556, AC111200.2, SPATA31A7, FLT3LG, AL353898.1,
WBP2NL, CYP17A1, DAND5, CDH18, SCN3B, COA8, DACT3, ANKS1B, SLC30A2, HMGB1P39, SLC36A3, TASL, MINAR2, ZNF345, KCNC2, ASB18, TMEM130, RP5-1000K24.2, RBM22P2, LINC03042, FCAR, RP11-231P20.6, RP11-480I12.9, KIF6, GPR82,
ZNF385C, KLHL26, SULT2A1, RP11-15G8.1, CFAP97D1, RP11-169L17.3, RP11-804M7.1, ACOXL, CDH7, AC156455.2, CDH17, POU5F1B, GEMIN6, ZNF169, RP11-52B19.10, PLEKHD1, TSLIG3C, ZNF829, PRSS40A, IARS2P1, F2RL3, TBXA2R, C8orf34, TPTE2P2, TRIM73,
RP11-44F14.1, PANO1, IL12RB1, RP11-153I24.5, IAPP, Z97634.3, CTD-2501B8.1, FAM153CP, MOBP, IFT20, NMUR1, FAM227A, NUGGC, LCTL, TVP23C, FRMPD3, MKRN9P, SLIRP-OT1, CIBAR1P2, PRND, ITGA2B, RP11-570L14.1, MAPK1IP1L, TBC1D27P, IFT22,
AL049794.1, SRP19, MSANTD1, KBTBD12, CSTL1, AMD1P4, ARL11, MYL10, CDC20B, BSND, C1orf167, AGBL1, ATP6V0D2, ZNF382, ANKRD40, KCNE1, GSTT4, NR5A2, CRYZL1, RPL7P23, CHST6, BTNL9, SKP1, PDE6A, ZNF726
